Gene list: inner ear receptor cell development (GO:0060119)
Species: Danio rerio
Database: FishEnrichr library GO Biological Process GeneRIF
Set type: genes linked to the term through PubMed papers that mention both

Genes (9):
adgrg6, dner, fgf4, her4.2, ildr1b, kremen1, lrp5, ryk, vdrb
